Organism: Homo sapiens
Source: Enrichr library Rare Diseases GeneRIF ARCHS4 Predictions
Set type: genes associated with a disease
Resource: https://www.ncbi.nlm.nih.gov/gene/about-generif

Genes (200):
ACOD1, ACP2, ACP5, ACSL1, ADA2, ADGRE2, ADORA2A, ADPRH, AMPD3, AOAH, APOL3, ARAP1, ARHGAP31, BCL3, C1QA, C1QC, C3AR1, C5AR1, CAPG, CCR1, CCR5, CCRL2, CD14, CD163, CD274,
CD4, CD40, CD53, CD68, CD84, CD86, CEBPB, CMKLR1, CMPK2, CREG1, CSF1R, CTSB, CTSD, CTSH, CTSL, CTSS, CTSZ, CXCL16, CXCL3, CYBA, CYBB, CYP27A1, CYTH1, CYTH4, DHX58,
DRAM1, EFHD2, EHD1, EMILIN2, FCER1G, FCGR2B, FCGRT, FERMT3, FLVCR2, FOLR2, FPR3, FTL, GBP1, GBP2, GM2A, GNAI2, GPR132, GPR84, GRAMD1A, GRN, HCK, HCLS1, HELZ2, HK3, HLA-A,
HLA-DRB1, HLA-E, ICAM1, IFI30, IFI35, IFIT3, IFNGR2, IL10RA, IL15RA, IL1RN, IL27, IRAK2, IRF5, IRF7, IRF9, ISG20, ITGAX, LACTB, LAMP1, LAP3, LAPTM5, LCP2, LGALS9, LGMN, LHFPL2,
LILRB1, LILRB2, LILRB3, LILRB4, LILRB5, LITAF, LY96, LYN, MAN2B1, METRNL, MGAT1, MMP19, MMP9, MOB3C, MS4A7, MSC, MX2, MYO9B, NCF2, NCKAP1L, NFKB1, NFKB2, NFKBIE, NINJ1, NIPAL4,
NOD2, NPC2, NPL, NR1H3, OAS2, OASL, OGFR, OSCAR, PARP10, PARP12, PFKFB3, PIK3AP1, PIK3R5, PILRA, PIM3, PLA2G7, PLAUR, PLEK, PLEKHM2, PLEKHO1, PLEKHO2, PPP1R18, PRKCD, PSAP, RAB7B,
RAPGEF1, RASSF4, RELB, RHOG, RNASE1, RNF19B, SBNO2, SIGLEC1, SIGLEC9, SIRPA, SLAMF1, SLAMF7, SLAMF8, SLC15A3, SLC2A6, SLC43A2, SLCO2B1, SOCS1, SOCS3, SOD2, SPHK1, SPI1, SQOR, SRC, STAB1,
STX11, TAP1, TBXAS1, TCIRG1, THEMIS2, TICAM1, TLR2, TLR8, TMEM127, TNF, TNFAIP2, TNFAIP8, TNFRSF14, TNFRSF1B, TNIP1, TOM1, TPP1, TRAF1, TREM2, TYMP, TYROBP, UNC93B1, VAV1, VSIG4, ZC3H12A

Gene set: Optic neuritis
